# glial cell growth

Organism: Homo sapiens
Source: Gene Ontology annotations
Aspect: biological process
Evidence codes: IEA electronic annotation

Growth of glial cells, non-neuronal cells that provide support and nutrition, maintain homeostasis, form myelin, and participate in signal transmission in the nervous system.

Genes annotated directly (1):
- PRICKLE1 (prickle planar cell polarity protein 1): involved in, IEA

Identifier: GO:0042065
Parent terms: is a developmental cell growth; part of gliogenesis
